Gene list: HP_UNUSUAL_LOWER_RESPIRATORY_TRACT_INFECTION
Species: Homo sapiens
Database: MSigDB 2026.2.Hs, Human Phenotype Ontology
Description: Unusual lower respiratory tract infection. Increased susceptibility to infection of the lower respiratory tract, as manifested by recurrent or severe infection of the trachea, bronchi, bronchioles, or lung parenchyma, or by infection caused by an atypical or opportunistic organism. []
Exact source: HP:5210123

Members (390):
EPG5, PGM3, MAN2B1, FBLN5, TFG, DNAI1, LAMB3, PIGA, BORCS5, ZAP70, LEP, MCIDAS, ACADVL, NBN, PEX1, CD3D, MED25, HLA-DQB1, CSPP1, PDHA1, MAN2B2, TBX20, PTCD3, PIGN, SPAG1,
DCLRE1C, ARID1A, ZBTB24, SMARCB1, CD3E, RFC4, FBXW7, CARD11, RFXANK, MARS2, CREBBP, SMPD1, SLC35C1, PTCRA, GALNS, SHH, SIX3, SMARCE1, SMARCD1, CFAP298, FGFR1, RMRP, CTSA, TM2D3, TBCD,
RNU4-2, RNU4ATAC, EFL1, KIAA0586, MYH6, ODAD3, PTCH1, IL6ST, IGLL1, TPM2, PLCH1, SFTPB, SFTPC, IFNGR1, STAT3, SCNN1G, SLC35A1, CD274, MTHFD1, REL, IGKC, KDM6B, SELENON, CFB, PNP,
LTBP3, RTN2, FMO3, NDC1, FCHO1, ODAD2, CD247, GAS1, DOCK2, ARPC1B, PIK3CD, IFIH1, PAFAH1B1, NUDCD3, JAK3, PRIM1, CD27, RNF168, CYBC1, TLL1, AP3B1, RFXAP, TBC1D24, SCNN1B, LTBP1,
RSPH4A, PLOD1, ALMS1, GATA6, B3GALT6, CEBPE, DRC2, GIPC1, SPINK5, ZNFX1, ALG12, CSF2RB, ODAD4, TNFRSF13C, ACTC1, CITED2, DZIP1L, NKX2-1, PSMB9, RAG1, SETBP1, GBA1, FOXN1, IKBKG, ARSB,
CTLA4, IL12RB1, ABCA3, GUSB, IRF1, NUTM2B-AS1, DNAJC21, EGFR, EFEMP2, TGFB1, PEPD, ADA, ACP5, SDHD, CARMIL2, FLT3LG, LTBP4, AMOTL1, PLD4, LRIF1, ORC6, CXCR4, SOX17, PLA2G6, USB1,
UBB, PKP1, GNPTAB, GLI2, ZMYND10, DNAH11, MASP2, GLB1, POLR3A, CCDC39, ERCC6, CACNA1C, DNM1L, DOCK8, DLL1, ATM, ZNF699, SERPINH1, RNF125, LONP1, ALDH3A2, RAC1, BTK, AASS, ARID2,
RFX7, CASP8, CFAP221, SLC34A2, SLC25A24, UBAP2L, ODAD1, ZNF341, IDH1, STIM1, ALDH18A1, TNFRSF11A, SBDS, MEGF10, STAT5B, PMM2, COL4A5, RNU6ATAC, WAS, TBX1, SGCG, IGHM, DNAJB13, ZBTB7A, KDM6A,
PLCG2, FOXP3, MOCS3, RPGR, TPM3, TREX1, INPP4A, UNC119, SIAH1, PLEC, NME5, MCCC1, WDR35, SOX11, CLXN, LAMC2, SREBF1, POLA1, LRBA, EP300, DPP9, LAT, DOT1L, SDCCAG8, UNC13A,
ATP6V1B2, CFAP54, SYK, HYDIN, PKHD1, NFKB2, SMARCA4, KNSTRN, AFF4, GATA4, DNAH7, CRLF1, IL21R, IFT140, FIG4, MTM1, ARID1B, MYO1H, CFTR, PPFIA3, ICOS, LRP12, DNAAF11, MRAP, STIL,
PURA, NFKB1, IL7R, MID1, KAT6A, DDR2, PSMB10, USP18, SAMD9, IGBP1, TCIRG1, HACD1, DNAAF4, NOS1, ATP6V0A1, TIMM8A, SNAP29, NTRK1, DNAI2, TAFAZZIN, NFIX, CHD7, ICOSLG, MAGT1, IRF4,
IKZF2, IL27RA, RYR1, FGF8, DNAAF1, RAC2, PANK2, FASTKD5, KMT2D, CYBB, COPZ1, DNAAF5, FOXH1, VPS33A, DOCK11, SRP19, CYBA, IL2RG, WDR19, NADK2, KCNJ6, ASAH1, IGHG2, IL10RB, MGP,
NOTCH2NLC, DRC1, MDGA2, ITPR3, TAP1, STAG2, MAP3K20, SOX4, SMARCC2, RAB32, ELN, CSF2RA, ACTA1, IFT54, RILPL1, SCNN1A, SMC1A, ELFN1, NHLRC1, NHEJ1, NDUFA6, CDON, ITGA7, IRF8, SERPINA1,
CRIPTO, POLD1, LAMA3, MYL2, STK4, DRC4, DST, SMARCD2, IDS, USP26, HLA-DQA1, WDR1, SGSM3, C3, TCF3, FOCAD, NCF2, NODAL, FCGR2A, EXTL3, RELB, GRHL3, CILK1, NKX2-5, ABCD3,
IL17RA, TAF1, CAVIN1, COL4A6, CFAP410, ELANE, CR2, GFI1, CD79B, DISP1, COL11A2, TAP2, TNFRSF13B, ZIC2, DPF2, CD79A, KPTN, RFX5, SP110, TGIF1, LMNB1, STK36, SMARCA2, FBXO22, FCGR3B,
CLPB, CCDC40, BLM, SEC61A1, RAG2, BLNK, EPM2A, DNMT3B, TBC1D32, CD19, FANCF, NCF1, TONSL, RANBP2, NIPBL
